Organism: Rattus norvegicus
Source: Rat Genome Database disease ontology annotations
Evidence codes: ISO sequence orthology

Genes annotated directly (2):
- Nop10 (NOP10 ribonucleoprotein): ISO from OMIM; ISO from ClinVar PMID:17576681
- Tert (telomerase reverse transcriptase): ISO from ClinVar PMID:17785587

Disease: autosomal recessive dyskeratosis congenita 1
A dyskeratosis congenita that has material basis in an autosomal recessive mutation of the NOLA3 gene on chromosome 15q14.
Identifier: DOID:0070015
Synonyms: DKCB1
Parent terms: is a Autosomal Recessive Dyskeratosis Congenita
